microRNA set: positive regulation of cholesterol transport (GO:0032376)
Species: Mus musculus
Database: miEAA, GO Annotations indirect mature

microRNAs (1):
mmu-miR-155-5p
